Therapeutic Target Database, clinical trial target

Drugs by highest clinical status
Phase 3: RG7388 (modulator)
Phase 2: AMG 232 (modulator); APG-115 (inhibitor); ALRN-6924 (antagonist)
Phase 1/2: ASTX295
Phase 1: DS-3032 (inhibitor); RG7775 (inhibitor); JNJ-26854165 (modulator); BI 907828; HDM201 (inhibitor)
Investigative: MI-219

Function: Inhibits p53/TP53- and p73/TP73-mediated cell cycle arrest and apoptosis by binding its transcriptional activation domain. Also acts as a ubiquitin ligase E3 toward itself and ARRB1. Permits the nuclear export of p53/TP53. Promotes proteasome-dependent ubiquitin-independent degradation of retinoblastoma RB1 protein. Inhibits DAXX-mediated apoptosis by inducing its ubiquitination and degradation. Component of the TRIM28/KAP1-MDM2-p53/TP53 complex involved in stabilizing p53/TP53. Also component of the TRIM28/KAP1-ERBB4-MDM2 complex which links growth factor and DNA damage response pathways. Mediates ubiquitination and subsequent proteasome degradation of DYRK2 in nucleus. Ubiquitinates IGF1R and SNAI1 and promotes them to proteasomal degradation. Ubiquitinates DCX, leading to DCX degradation and reduction of the dendritic spine density of olfactory bulb granule cells. Ubiquitinates DLG4, leading to proteasomal degradation of DLG4 which is required for AMPA receptor endocytosis. E3 ubiquitin-protein ligase that mediates ubiquitination of p53/TP53, leading to its degradation by the proteasome.
EC number: EC 2.3.2.27
Class: Acyltransferase
Synonyms: RING-type E3 ubiquitin transferase Mdm2; P53-binding protein Mdm2; Oncoprotein Mdm2; MDM2 protein; Hdm2; E3 ubiquitin-protein ligase Mdm2; Double minute 2 protein
Gene: MDM2
Target: Ubiquitin-protein ligase E3 Mdm2 (MDM2)
